Set: cleft secondary palate
Species: Homo sapiens
Database: Harmonizome dataset HPO Gene-Disease Associations
Link: http://compbio.charite.de/hpoweb/showterm?id=HP:0410004
Set type: phenotype
Association: gene-phenotype associations by mapping disease genes to disease phenotypes
Measurement: association by data aggregation

Genes (11):
BCOR, PIEZO2, FKBP14, HYAL1, ZMPSTE24, LMNA, TCOF1, KCNK9, BRAF, ZEB2, SIX3
